# BIOCARTA_CTCF_PATHWAY

Organism: Homo sapiens
Source: MSigDB C2, Enrichment Map gene sets

Genes (20):
- CD79A (CD79a molecule)
- CD79B (CD79b molecule)
- CDKN1B (cyclin dependent kinase inhibitor 1B)
- CDKN2A (cyclin dependent kinase inhibitor 2A)
- CTCF (CCCTC-binding factor)
- DKFZp781O1323
- MDM2 (MDM2 proto-oncogene)
- MTOR (mechanistic target of rapamycin kinase)
- MYC (MYC proto-oncogene, bHLH transcription factor)
- PIK3CA (phosphatidylinositol-4,5-bisphosphate 3-kinase catalytic subunit alpha)
- PIK3R1 (phosphoinositide-3-kinase regulatory subunit 1)
- PPP2CA (protein phosphatase 2 catalytic subunit alpha)
- PTEN (phosphatase and tensin homolog)
- RPS6KB1 (ribosomal protein S6 kinase B1)
- SMAD1 (SMAD family member 1)
- SMAD4 (SMAD family member 4)
- TGFB1 (transforming growth factor beta 1)
- TGFBR1 (transforming growth factor beta receptor 1)
- TGFBR2 (transforming growth factor beta receptor 2)
- TGFBR3 (transforming growth factor beta receptor 3)
